Gene list: PMC10132153-jciinsight-8-167566-s084.xlsx-RNA-Down-RNAs That Were Decreased In The TGF-β1 Treated Samples P 0 05 T-Test TGF-β1 Control Ratio 1 N 1566
Species: Homo sapiens
Database: Enrichr library Rummagene signatures
Study: PMC10132153
Set type: gene sets mined from supplementary tables of open-access papers
Resource: https://rummagene.com/

Labelled down (1348):
A2M, AASS, ABCA7, ABCC4, ABHD14B, ABHD17C, ABLIM3, ABR, ABRAXAS1, ABTB1, ACACB, ACADSB, ACAT1, ACBD6, ACCS, ACO1, ACP3, ACSL4, ACSS2, ACYP1, ADAMTS1, ADAMTS15, ADAMTS5, ADAMTSL4, ADARB1,
ADCK1, ADGRA3, ADGRL2, ADH1A, ADH1B, ADH1C, ADH5, ADI1, ADM, ADRA1D, ADSS1, AFF2, AGAP3, AGFG2, AGL, AHNAK, AHRR, AK1, AK3, AK5, AK9, AKAP12, AKAP13, AKR1C1, AKR1C2,
AKR1C3, AKR1C4, AKR7A2, AKR7A3, AKR7L, ALAD, ALCAM, ALDH2, ALDH3B1, ALDH6A1, AMDHD2, AMPD3, ANGEL2, ANGPTL2, ANKHD1, ANKHD1-EIF4EBP3, ANKMY2, ANKRD10, ANKRD12, ANKRD35, ANKS1A, ANO1, ANTXR2, ANXA11, ANXA4,
AP4M1, APH1B, APOBEC3B, APOBEC3D, APOBEC3F, APOBEC3G, APOBEC3H, APOL1, APOL2, APOL3, APOL4, AR, ARB2A, ARGLU1, ARHGAP12, ARHGAP18, ARHGAP28, ARHGAP29, ARHGAP35, ARHGAP42, ARHGAP6, ARHGEF5, ARHGEF6, ARID4A, ARID4B,
ARID5B, ARL14EP, ARL15, ARL4C, ARL6IP5, ARMC2, ARMCX1, ARMH1, ARMH4, ARRB1, ASPA, ASPM, ATN1, ATP2B4, ATP5MG, ATP5MGL, ATP9A, ATPAF1, ATRX, AUH, B2M, B3GALNT1, B3GALT4, B4GALT6, B4GAT1,
BACH2, BAG2, BAG4, BAZ2B, BCAM, BCAS3, BCL2L1, BCL2L11, BCL9L, BCLAF3, BDH2, BDKRB2, BFSP1, BLTP1, BMERB1, BMP2, BMP2K, BNC2, BOD1L1, BPTF, BRD10, BRD2, BTG1, BTG2, C1QTNF6,
C1R, C1RL, C1S, C3, CA11, CA12, CAB39, CABIN1, CACNB3, CAMK2D, CAMK2N1, CAPNS1, CARD6, CARF, CASC3, CASP1, CASP6, CAST, CAVIN2, CBLN3, CBR3, CBX7, CC2D2A, CCBE1, CCDC125,
CCDC14, CCDC146, CCDC191, CCDC30, CCDC68, CCDC69, CCDC88A, CCDC9B, CCL2, CCN3, CCND1, CCNG1, CCNI, CCNL2, CD109, CD302, CD44, CD46, CD47, CD68, CDC14B, CDC14C, CDC25B, CDC42EP2, CDCA3,
CDCA7L, CDCP1, CDH26, CDH4, CDK19, CDK5RAP3, CEBPD, CELF2, CEND1, CENPC, CENPE, CENPF, CENPH, CENPM, CEP126, CEP162, CEP250, CEP350, CEP57, CEP68, CEP70, CEP85L, CERK, CERS2, CFAP263,
CFAP54, CFAP70, CFB, CFLAR, CHADL, CHAF1A, CHD6, CHPT1, CHTF8, CHURC1, CIB2, CIBAR1, CIC, CILK1, CITED2, CKB, CKS2, CLCA2, CLCN3, CLCN6, CLDN11, CLIP2, CLIP3, CLSPN, CMYA5,
CNBP, CNKSR3, CNTLN, CNTN3, COA5, COG4, COL14A1, COL18A1, COL24A1, COL4A5, COL4A6, COLEC12, COQ8A, CPED1, CPM, CPNE3, CPNE8, CPT1A, CREB3L4, CREB5, CREBL2, CREBRF, CRISPLD1, CRYBG3, CRYL1,
CSAD, CSTPP1, CTBP2, CTCF, CTDSP1, CTNNAL1, CTR9, CTSA, CTSB, CTSF, CTSK, CTSO, CUEDC2, CUL4B, CUL9, CUTA, CWF19L2, CXCL12, CYB5B, CYB5D2, CYP2S1, CYP3A43, CYP3A5, CZIB, DAAM1,
DAPK1, DAXX, DCAF17, DCBLD2, DCHS1, DCLK1, DCLRE1C, DCTN2, DDB2, DDR1, DDX60, DEK, DELE1, DENND2A, DENND2D, DENND6B, DEPP1, DERPC, DGCR2, DGKE, DGKH, DGLUCY, DHTKD1, DIAPH2, DLG4,
DNAAF11, DNAAF9, DNAI4, DNAJB2, DNAJC4, DNAJC9, DNALI1, DNASE1, DNMT3B, DOCK11, DOCK4, DRAXIN, DRC9, DSEL, DTNB, DTNBP1, DTWD1, DTX3L, DUSP10, DVL2, DYNC1I2, DYNC2H1, DYNLL2, DZIP3, ECE1,
ECHDC2, ECI2, ECM1, EEF1AKMT1, EEF2, EFHC1, EFHC2, EGFR, EHMT2, EID1, ELF2, ELK1, ELL2, EMC10, EML1, EML3, ENOX1, EPAS1, EPB41L1, EPHX1, EPOR, ERCC5, ERICH1, ERMP1, ESF1,
ETS2, ETV1, EVA1C, EXOC6B, EXT1, EZH1, F10, F2R, F2RL2, FAABTP, FAH, FAHD2A, FAHD2B, FAM111A, FAM131B, FAM13C, FAM149A, FAM171B, FAM180A, FAM184A, FAM186A, FAM217B, FAM32A, FAXDC2, FBXO2,
FBXO22, FBXO31, FBXO32, FBXO44, FCGRT, FES, FGD4, FGF10, FGF5, FGL2, FHL1, FHOD1, FHOD3, FIG4, FILIP1, FIP1L1, FKBP1B, FKBPL, FLACC1, FLOT1, FLOT2, FMNL2, FNDC4, FOSL1, FOSL2,
FOXF1, FOXO4, FOXRED2, FRMD4A, FRZB, FTL, FXR1, FXYD1, FYCO1, FZD7, GAB1, GAL3ST4, GALK2, GALM, GALNT5, GALT, GAMT, GAS2L3, GATC, GBP1, GBP2, GBP3, GCAT, GCC2, GDE1,
GDF11, GDF5, GFOD1, GGA2, GGN, GGT7, GIGYF1, GINS4, GJC1, GLCCI1, GLCE, GLI3, GLRX, GLUL, GM2A, GNAI1, GNB5, GNG7, GNL1, GPD2, GPR146, GPR176, GPR37, GPRASP1, GPSM2,
GPX1, GPX3, GPX4, GREM2, GRIA1, GRIN2A, GRK3, GRK5, GSTK1, GSTO1, GTSE1, GUCY1A1, GUCY1B1, GYPC, H2AC4, H2AC8, H6PD, HACD4, HADHB, HCN3, HDAC10, HECTD1, HELLS, HELZ2, HERC3,
HEXIM1, HFE, HHEX, HIPK2, HMGA1, HMGN3, HOOK2, HOXB3, HOXB4, HOXB5, HPCAL1, HPS1, HRH1, HS6ST1, HSBP1L1, HSD17B11, HSD3B7, HSP90AA1, HSP90AA4P, HSPA1B, HSPB2, HSPB6, HTR2B, HUNK, HYDIN,
HYLS1, IER5, IFFO1, IFIT2, IFITM2, IFITM3, IFNAR1, IFT140, IFT38, IFT74, IGBP1, IGBP1C, IGFBP4, IGFBP6, IGSF10, IKBKB, IKBKE, IL10RB, IL11RA, IL17RE, IL1R1, IL20RA, IL31RA, IL33, IL6R,
IL7, IMP3, IMPA2, ING1, ING4, INPP1, IPMK, IQGAP2, IQGAP3, IRAG1, IRAG2, IRF1, IRF2, IRF3, IRS1, ISYNA1, ITGB8, ITPKB, ITSN2, JADE2, JAK1, JRK, JUND, KANK2, KANSL1L,
KAT2B, KAT6B, KATNAL2, KCND2, KCNK1, KCTD12, KCTD3, KDM4C, KDSR, KIAA1217, KIF11, KIF13A, KIF1C, KIF20B, KIFC2, KITLG, KLF6, KLF9, KLHDC8B, KLHL13, KLHL24, KMT2A, KMT2B, KMT2C, KMT2E,
KRABD5, KRIT1, KRR1, KYAT3, L3MBTL1, LACC1, LAMA4, LARGE1, LARP7, LAYN, LCORL, LDB2, LEPR, LGALS1, LGALS3, LGALS8, LGR4, LHPP, LIFR, LIMD1, LIN52, LMBR1L, LMOD3, LPAR1, LPAR4,
LRIG1, LRRC20, LRRC37A, LRRC37A2, LRRC37A3, LRRC37B, LRRC58, LRRCC1, LRRK1, LRRK2, LSAMP, LSS, LTBR, LUC7L3, LY6E, LYST, MAFB, MAFF, MAGI2, MAMSTR, MAN1C1, MAN2A2, MAN2C1, MANSC1, MAOA,
MAP1A, MAP2K3, MAP3K12, MAP3K5, MAP4K4, MAP7D3, MAPK12, MAPK7, MAPK8IP3, MAPRE2, MARCHF8, MARVELD1, MAST4, MATCAP2, MATN2, MATR3, MBNL3, MCC, MCM7, MDK, MED28, MED29, MEF2C, MEGF9, MEIS2,
MEPCE, METTL13, METTL6, METTL8, METTL9, MFSD6, MGLL, MGST3, MICU1, MIMS2, MINK1, MIPEP, MITF, MKLN1, MKRN1, MKRN4P, MLLT10, MLLT6, MMD, MME, MMP1, MMS22L, MNDA, MNT, MOB3C,
MON1B, MOV10, MPHOSPH8, MPZ, MR1, MRE11, MROH6, MRPL53, MSI2, MST1, MST1L, MSX2, MT1X, MT2A, MTARC1, MTARC2, MTCL2, MTERF1, MTFMT, MTFR1L, MTHFR, MTHFS, MTMR4, MTSS1, MTSS2,
MTURN, MTUS1, MXI1, MYCBP2, MYO10, MYO18A, MYO6, N4BP2, N4BP2L1, NAALADL2, NAB1, NABP1, NAGS, NAP1L1, NATD1, NAV2, NBR1, NCAM2, NCDN, NCKAP5, NDE1, NDRG4, NEDD4L, NEK1, NEK3,
NEK6, NEMP1, NEURL1B, NFATC2IP, NFIA, NFIC, NFIL3, NFIX, NFKB2, NFKBIL1, NFS1, NHS, NID1, NINL, NISCH, NKTR, NMB, NOVA1, NPC2, NPEPPS, NR1H3, NR2F1, NR4A3, NRM, NRP1,
NSA2, NSD3, NSL1, NSMF, NT5DC1, NTHL1, NTNG2, NTPCR, NUDT16, NUDT3, NUMBL, NXF1, NYNRIN, OBSL1, ODF2L, OFD1, OGFR, OGFRL1, OLFML1, OLFML2A, OMA1, OMG, OPHN1, OSBPL1A, OSBPL5,
OSBPL7, OSBPL8, OXA1L, P2RX4, PAFAH1B3, PAM, PAPPA, PAQR7, PAQR8, PARP14, PARP3, PARP4, PARP9, PASK, PBLD, PCCA, PCDH18, PCDHB13, PCDHB8, PCED1A, PCLAF, PCNX4, PCOLCE, PCYT2, PDE1A,
PDE3B, PDE4DIP, PDE5A, PDE7B, PDGFRA, PDK4, PDP1, PEG10, PELP1, PERP, PFDN5, PFKM, PGAP3, PGAP4, PGPEP1, PHF11, PHF19, PHF3, PHIP, PHLDA1, PHYH, PHYHD1, PIAS2, PIGT, PIK3IP1,
PIK3R1, PIK3R2, PIK3R3, PITPNM2, PKIG, PLA2G15, PLAT, PLCD4, PLD2, PLEKHA4, PLEKHA5, PLEKHA6, PLEKHG2, PLEKHH2, PLIN2, PLIN3, PLK2, PLPP2, PLPP3, PLSCR1, PLSCR4, PLTP, PLXNB1, PLXNC1, PML,
PMVK, PNISR, PNKD, PNKP, PNPLA2, PNRC1, PNRC2, POC1A, POLD3, POLE, POLN, POLR2L, POLR3GL, PPARA, PPARG, PPCS, PPIG, PPL, PPM1M, PPP2R1B, PPP2R5D, PRC1, PRDM8, PRDX2, PRELP,
PRKAG1, PRKAR1B, PRKAR2B, PRKD2, PRKG1, PROCA1, PRRT1, PRRT2, PRRT3, PSEN2, PSMB8, PSMB9, PSME1, PSME2, PTBP2, PTCD1, PTGIR, PTGR1, PTGR3, PTN, PTPRA, PTPRS, PUS7L, PXMP2, PYCARD,
PYHIN1, PYROXD2, QARS1, QPRT, QRICH1, R3HCC1L, RAB11B, RAB11FIP1, RAB11FIP3, RAB13, RAB29, RAB34, RAB38, RAB3A, RAB3D, RAB7B, RABL2A, RABL2B, RAD50, RAI2, RALGDS, RALGPS2, RANBP3, RAPGEF5, RARG,
RARRES1, RASSF5, RBL2, RBM43, RBM44, RBMX2, RBPMS, RCAN2, RDH14, REC8, RECQL5, RELB, RESF1, RETREG2, REV3L, RFFL, RFX7, RFX8, RGCC, RGN, RGS12, RGS17, RGS20, RGS5, RHBDF1,
RHBDL1, RHOBTB3, RIDA, RILP, RIN1, RING1, RIPK1, RIPOR2, RITA1, RNASE4, RNASEL, RNF135, RNF141, RNF213, RNF220, RNF24, RNF38, ROCK2, ROR1, RPS6KA2, RPS6KA5, RRAGC, RRAS, RRAS2, RSF1,
RSPH3, RTKN, RUBCNL, RUFY3, RUNX1T1, RXRA, S100A10, S100A3, S1PR1, S1PR3, SACS, SALL2, SAMD5, SAMHD1, SAP18, SAP30, SASH1, SAT1, SAT2, SATB1, SAV1, SCAI, SCG5, SCN1B, SCN2A,
SCN4B, SCRN1, SDK1, SDR39U1, SEC31B, SECTM1, SELENBP1, SELENOP, SEMA3A, SEMA3D, SEMA5A, SEPTIN9, SERP2, SERPINB1, SERPINB9, SERPING1, SESN3, SESTD1, SFMBT2, SFRP1, SGIP1, SGSM2, SH3BGRL3, SH3D19, SHFL,
SHKBP1, SIAE, SIGIRR, SIK2, SIPA1L2, SIX1, SIX4, SKA2, SLC13A3, SLC13A4, SLC25A27, SLC25A29, SLC25A45, SLC27A3, SLC2A12, SLC35A4, SLC35D2, SLC38A4, SLC38A6, SLC43A2, SLC43A3, SLC45A1, SLC67A1, SLC6A16, SLC7A14,
SLC7A8, SLC9A5, SLC9A8, SLC9A9, SLITRK6, SLU7, SMAD3, SMARCA2, SMARCC2, SMARCD2, SMIM1, SMIM10L1, SMPD1, SNAPC2, SNAPC5, SNCG, SNN, SNTB1, SNX2, SNX33, SNX6, SOAT1, SOBP, SOCS2, SOD3,
SOX12, SOX4, SOX5, SP100, SP110, SPARCL1, SPATA1, SPATA20, SPATA6, SPATA7, SPATA9, SPG7, SPIRE2, SPNS1, SPR, SPRY1, SPRY4, SPTBN4, SRGAP1, SRSF11, SRSF5, SSTR1, SSX2IP, ST13, ST13P4,
ST13P5, ST6GALNAC4, ST8SIA1, STAG2, STAMBPL1, STAT2, STAT6, STING1, STK16, STK36, STK4, STMN1, STMN3, STOM, STON1, STON1-GTF2A1L, STRIP2, STUB1, STX17, STX1B, SULF2, SUMF1, SWT1, SYCP2, SYNE2,
SYNE3, SYNGR3, SYTL2, SYTL4, TADA2A, TAF3, TAFA2, TAFAZZIN, TANC1, TAOK3, TAPBP, TAPBPL, TARS3, TBC1D13, TBC1D32, TBC1D4, TBC1D5, TBC1D8, TBCK, TBL1X, TBL1Y, TBX2, TBX4, TBX5, TBXAS1,
TCEA3, TCEAL7, TCEANC, TCF7L1, TEAD2, TENM4, TENT5C, TFAP4, TFIP11, TGFB3, TGFBR2, TGFBR3, THAP2, THOC2, THRA, THRB, TIA1, TJP2, TLCD2, TLE1, TLE5, TLE6, TLR3, TM4SF1, TMBIM1,
TMCO4, TMEM140, TMEM158, TMEM18, TMEM192, TMEM242, TMEM42, TMEM50B, TMEM91, TMOD1, TMTC1, TMTC4, TNFAIP8, TNFRSF11B, TNFRSF14, TNFRSF19, TNFRSF1B, TNFSF10, TNIP1, TNRC6A, TNRC6B, TOB1, TOP1, TOP2A, TOPORS,
TOX, TP53INP1, TPP1, TPP2, TPPP3, TRANK1, TRAPPC1, TRAPPC14, TRAPPC6A, TRERF1, TRIM14, TRIM25, TRIM38, TRIM44, TRIM47, TRIM69, TRIM8, TRIR, TRMT1L, TRMT5, TRNAU1AP, TRPA1, TSC1, TSC2, TSPYL1,
TSPYL6, TTC14, TTC28, TTLL3, TUBG2, TXLNB, TXNIP, TYMS, UBA7, UBB, UBE2E3, UBE2I, UBE2L6, UBE4B, UGCG, UNG, UPF3B, UQCC1, USF3, USP24, USP33, USP53, UTRN, VAMP2, VAMP4,
VASH2, VAT1L, VEGFB, VEZF1, VILL, VIM, VPS13B, VPS18, VPS41, VPS4B, VPS9D1, VSIG10, VWA5A, VWCE, WASHC2A, WASHC2C, WDR11, WDR19, WDR6, WLS, XPA, XPO6, XRCC2, XRN2, YPEL1,
YPEL3, YPEL4, ZBTB20, ZBTB3, ZC3H13, ZCCHC24, ZCCHC4, ZCWPW1, ZEB2, ZFAND5, ZFC3H1, ZFP14, ZFP30, ZFP36, ZFP62, ZFTA, ZFYVE1, ZKSCAN8, ZMAT3, ZNF117, ZNF121, ZNF292, ZNF32, ZNF326, ZNF335,
ZNF341, ZNF395, ZNF397, ZNF471, ZNF490, ZNF493, ZNF582, ZNF595, ZNF600, ZNF608, ZNF618, ZNF629, ZNF638, ZNF653, ZNF655, ZNF708, ZNF716, ZNF718, ZNF726, ZNF728, ZNF732, ZNF90, ZNFX1
